Organism: Rattus norvegicus
Source: miRDB v6.0
Method: targets predicted by MirTarget, scored from 50 to 100; a score above 80 is most likely real

Predicted targets, score 80 to 90 (30):
- C7h12orf75 (similar to human chromosome 12 open reading frame 75)
- Cspg4b (chondroitin sulfate proteoglycan 4B)
- Gphn (gephyrin)
- Hectd2 (HECT domain E3 ubiquitin protein ligase 2)
- Hif1a (hypoxia inducible factor 1 subunit alpha)
- Kdm5a (lysine demethylase 5A)
- Mapk6 (mitogen-activated protein kinase 6)
- Mtfmt (mitochondrial methionyl-tRNA formyltransferase)
- Mxi1 (MAX interactor 1, dimerization protein)
- Neurod1 (neuronal differentiation 1)
- Nfat5 (nuclear factor of activated T-cells 5)
- Plag1 (PLAG1 zinc finger)
- Pnisr (PNN interacting serine and arginine rich protein)
- Ppip5k1 (diphosphoinositol pentakisphosphate kinase 1)
- Ptpn4 (protein tyrosine phosphatase, non-receptor type 4)
- Rnf19a (ring finger protein 19A, RBR E3 ubiquitin protein ligase)
- Rock2 (Rho-associated coiled-coil containing protein kinase 2)
- Scn3a (sodium voltage-gated channel alpha subunit 3)
- Sertad4 (SERTA domain containing 4)
- Sfswap (splicing factor SWAP)
- Sim2 (SIM bHLH transcription factor 2)
- Sorbs2 (sorbin and SH3 domain containing 2)
- Tceal8 (transcription elongation factor A like 8)
- Tgm2 (transglutaminase 2)
- Tjp1 (tight junction protein 1)
- Trex2 (three prime repair exonuclease 2)
- Tshz3 (teashirt zinc finger homeobox 3)
- Ubr7 (ubiquitin protein ligase E3 component n-recognin 7)
- Vim (vimentin)
- Zfp36l2 (zinc finger protein 36, C3H type-like 2)

Predicted targets, score 90 to 100 (11):
Klf11 Anapc10 Zfpm2 Vezf1 Kmt5b Dek Nova1 Tceal5 RGD1562683 En2 Zic2

microRNA: rno-miR-133a-5p
